Gene list: CLK2
Species: Homo sapiens
Database: Harmonizome dataset Kinase Library Serine Threonine Kinome Atlas
Description: CDC-like kinase 2. This gene encodes a dual specificity protein kinase that phosphorylates serine/threonine and tyrosine-containing substrates. Activity of this protein regulates serine- and arginine-rich (SR) proteins of the spliceosomal complex, thereby influencing alternative transcript splicing. Chromosomal translocations have been characterized between this locus and the PAFAH1B3 (platelet-activating factor acetylhydrolase 1b, catalytic subunit 3 (29kDa)) gene on chromosome 19, resulting in the production of a fusion protein. Note that this gene is distinct from the TELO2 gene (GeneID:9894), which shares the CLK2 alias, but encodes a protein that is involved in telomere length regulation. There is a pseudogene for this gene on chromosome 7. Alternative splicing results in multiple transcript variants. [provided by RefSeq, Jun 2014] (NCBI Entrez Gene Database, 1196)
Set type: kinase
Association: substrate-kinase associations from high-thorughput phosphoproteomics data
Measurement: protein phosphorylation by PSPA

Genes (100):
- ZFP36 (ZFP36 zinc finger CCCH-type)
- SCAF1 (SR-related CTD associated factor 1)
- LBR (lamin B receptor)
- YLPM1 (YLP motif containing 1)
- TTN (titin)
- SLBP (stem-loop histone mRNA binding protein)
- PROB1 (proline rich basic protein 1)
- LUC7L2 (LUC7 like 2, pre-mRNA splicing factor)
- PPP1R1A (protein phosphatase 1 regulatory inhibitor subunit 1A)
- PPP1R18 (protein phosphatase 1 regulatory subunit 18)
- MICALL2 (MICAL like 2)
- KATNA1 (katanin catalytic subunit A1)
- TRA2A (transformer 2 alpha homolog)
- KAT5 (lysine acetyltransferase 5)
- NFRKB (nuclear factor related to kappaB binding protein)
- C16orf54 (chromosome 16 open reading frame 54)
- DEF6 (DEF6 guanine nucleotide exchange factor)
- MAP3K1 (mitogen-activated protein kinase kinase kinase 1)
- NKD1 (NKD inhibitor of Wnt signaling pathway 1)
- DGKZ (diacylglycerol kinase zeta)
- CENPI (centromere protein I)
- PRDM1 (PR/SET domain 1)
- CIT (citron rho-interacting serine/threonine kinase)
- RPS6KA4 (ribosomal protein S6 kinase A4)
- RNPS1 (RNA binding protein with serine rich domain 1)
- IFNAR2 (interferon alpha and beta receptor subunit 2)
- CREBZF (CREB/ATF bZIP transcription factor)
- SH2B2 (SH2B adaptor protein 2)
- CEP135 (centrosomal protein 135)
- CDC42BPG (CDC42 binding protein kinase gamma)
- PRPF38B (pre-mRNA processing factor 38B)
- ZMYM3 (zinc finger MYM-type containing 3)
- BAZ1A (bromodomain adjacent to zinc finger domain 1A)
- CEP164 (centrosomal protein 164)
- GRAMD1B (GRAM domain containing 1B)
- HPS3 (HPS3 biogenesis of lysosomal organelles complex 2 subunit 1)
- PLEKHA5 (pleckstrin homology domain containing A5)
- CENPA (centromere protein A)
- CUL9 (cullin 9)
- ZDHHC8 (zDHHC palmitoyltransferase 8)
- CROCC (ciliary rootlet coiled-coil, rootletin)
- GLCCI1 (glucocorticoid induced 1)
- YTHDC1 (YTH N6-methyladenosine RNA binding protein C1)
- BOP1 (BOP1 ribosomal biogenesis factor)
- SRSF3 (serine and arginine rich splicing factor 3)
- SRSF2 (serine and arginine rich splicing factor 2)
- TBX21 (T-box transcription factor 21)
- PITPNM2 (phosphatidylinositol transfer protein membrane associated 2)
- TNFRSF1A (TNF receptor superfamily member 1A)
- NOM1 (nucleolar protein with MIF4G domain 1)
- EOMES (eomesodermin)
- ZFP91 (ZFP91 zinc finger protein, atypical E3 ubiquitin ligase)
- PHF3 (PHD finger protein 3)
- DSP (desmoplakin)
- SCARF2 (scavenger receptor class F member 2)
- CHERP (calcium homeostasis endoplasmic reticulum protein)
- RASGRP2 (RAS guanyl releasing protein 2)
- WDR4 (WDR4 tRNA N7-guanosine methyltransferase non-catalytic subunit)
- CYS1 (cystin 1)
- SCX (scleraxis bHLH transcription factor)
- BICRA (BRD4 interacting chromatin remodeling complex associated protein)
- CARHSP1 (calcium regulated heat stable protein 1)
- DROSHA (drosha ribonuclease III)
- TBX2 (T-box transcription factor 2)
- GAS2L1 (growth arrest specific 2 like 1)
- CLINT1 (clathrin interactor 1)
- TRIM3 (tripartite motif containing 3)
- SMARCC2 (SWI/SNF related BAF chromatin remodeling complex subunit C2)
- LHX2 (LIM homeobox 2)
- MTX1 (metaxin 1)
- UBAC1 (UBA domain containing 1)
- RBM23 (RNA binding motif protein 23)
- ZC3H12A (zinc finger CCCH-type containing 12A)
- ARHGEF37 (Rho guanine nucleotide exchange factor 37)
- AUTS2 (activator of transcription and developmental regulator AUTS2)
- UHRF1 (ubiquitin like with PHD and ring finger domains 1)
- KANK3 (KN motif and ankyrin repeat domains 3)
- IRF2BP2 (interferon regulatory factor 2 binding protein 2)
- IRF2BP1 (interferon regulatory factor 2 binding protein 1)
- IRF2BPL (interferon regulatory factor 2 binding protein like)
- UBR5 (ubiquitin protein ligase E3 component n-recognin 5)
- ZNF318 (zinc finger protein 318)
- RBM8A (RNA binding motif protein 8A)
- VPS35 (VPS35 retromer complex component)
- HNRNPUL1 (heterogeneous nuclear ribonucleoprotein U like 1)
- SGIP1 (SH3GL interacting endocytic adaptor 1)
- BAG3 (BAG cochaperone 3)
- ARHGAP45 (Rho GTPase activating protein 45)
- CLK3 (CDC like kinase 3)
- SYN1 (synapsin I)
- ANKRD6 (ankyrin repeat domain 6)
- RGS14 (regulator of G protein signaling 14)
- ZC3H13 (zinc finger CCCH-type containing 13)
- CLIC6 (CLIC family member 6)
- SRRM1 (serine and arginine repetitive matrix 1)
- SRRM2 (serine/arginine repetitive matrix 2)
- SPTBN1 (spectrin beta, non-erythrocytic 1)
- SAP130 (Sin3A associated protein 130)
- SIPA1L3 (signal induced proliferation associated 1 like 3)
- KIF1C (kinesin family member 1C)
